Disease: corpus callosum agenesis-intellectual disability-coloboma-micrognathia syndrome
Species: Rattus norvegicus
Database: Alliance of Genome Resources disease annotations
Description: A syndromic X-linked intellectual disability characterized by agenesis of the corpus callosum, intellectual disability, ocular coloboma, micrognathia, sensorineural hearing loss, skeletal anomalies, and short stature that has material basis in mutation in the IGBP1 gene on chromosome Xq13.1.
Identifier: DOID:0060816
Synonyms: agenesis of corpus callosum with impaired intellectual development, ocular coloboma, and micrognathia; agenesis of corpus callosum with mental retardation, ocular coloboma and micrognathia; Graham-Cox syndrome; IGBP1-related condition; MENTAL RETARDATION, X-LINKED, SYNDROMIC 28; MRXS28
Parent terms: is a syndromic X-linked intellectual disability; is a coloboma; is a Agenesis of Corpus Callosum; is a Micrognathism
Evidence codes: IEA electronic annotation

Associated genes (1):
- Igbp1 (immunoglobulin binding protein 1): implicated via orthology, IEA based on IGBP1 (Hsa)
